# decreased cochlear hair cell stereocilia number

Organism: Mus musculus
Source: Mouse Genome Informatics, Mammalian Phenotype annotations of single-gene genotypes

decreased number (or less than the expected 100 or so) of the nonmotile, actin-filled specialized microvilli (stereocilia) normally arrayed on cochlear inner and outer hair cells

Genes whose perturbation gives this phenotype (4):
- Myo6 (myosin VI): Myo6<twt>/Myo6<twt> PMID:17329413; Myo6<ksv>/Myo6<ksv> PMID:28832620
- Espn (espin): Espn<je>/Espn<je> PMID:16206170
- Cdh23 (cadherin related 23 (otocadherin)): Cdh23<12J>/Cdh23<12J> PMID:22326520
- Triobp (TRIO and F-actin binding protein): Triobp<tm1Tbf>/Triobp<tm1Tbf> PMID:20510926

Further genes annotated to more specific terms (24):
Eps8l2, m12Anu, Espnl, Pcdh15, Atoh1, Cldn9, Eya1, Actb, Pls1, Adgrv1, Tprn, rda, Ripor2, Grxcr1, Whrn, Actg1, Baiap2l2, Fscn2, Cib2, Pdzd7, Slc7a14, Ptprq, Tshr, Myo7a

Identifier: MP:0004523
Synonyms: reduced cochlear hair cell stereocilia number
Parent terms: is a abnormal cochlear hair cell stereociliary bundle morphology
Child terms with annotated genes: decreased outer hair cell stereocilia number (20); decreased inner hair cell stereocilia number (13)
